# cytoplasmic microtubule organization

Organism: Danio rerio
Source: ZFIN single-gene phenotypes, by affected structure or process
Aspect: biological process

A process that is carried out at the cellular level which results in the assembly, arrangement of constituent parts, or disassembly of structures formed of microtubules and associated proteins in the cytoplasm of a cell.

Genes whose perturbation gives this phenotype (2):
- katna1 (katanin catalytic subunit A1): (process quality) WT + MO2-katna1 ZDB-PUB-100929-7; (process quality) WT + MO1-katna1 ZDB-PUB-100929-7
- spast (spastin): (process quality) WT + MO2-spast ZDB-PUB-100929-7; (process quality) WT + MO1-spast ZDB-PUB-100929-7

Identifier: GO:0031122
Synonyms: cytoplasmic microtubule organisation
Parent terms: is a microtubule cytoskeleton organization; is a supramolecular fiber organization
